# positive regulation of mitotic division septum assembly

Organism: Schizosaccharomyces pombe
Source: Gene Ontology annotations
Aspect: biological process
Evidence codes: EXP inferred from experiment; IBA biological aspect of ancestor; IGI genetic interaction; IMP mutant phenotype

Any process that activates or increases the frequency, rate or extent of mitotic division septum formation. Division septum formation is the assembly and arrangement of a septum that spans the plasma membrane interface between progeny cells following cytokinesis.

Genes annotated directly (9):
- cdc11 (SIN component scaffold protein cdc11): involved in, IMP PMID:1527180
- cdc7 (serine/threonine protein kinase SIN pathway Cdc7): involved in, IMP PMID:8039497
- pdk1 (serine/threonine protein kinase Ppk21/Pdk1): involved in, IMP PMID:15857958
- ppb1 (calcium-dependent serine/threonine protein phosphatase calcineurin catalytic subunit Ppb1): involved in, IGI with bgs1 PMID:30332655
- rga7 (Rho-type GTPase-activating protein Rga7): involved in, IMP PMID:25977474
- rgf3 (RhoGEF for Rho1, Rgf3): involved in, IMP PMID:15546915
- rho1 (Rho family GTPase Rho1): involved in, EXP PMID:15546915
- scd1 (RhoGEF Scd1): involved in, IMP PMID:26941334
- spg1 (GTPase Spg1): involved in, IMP PMID:9203579; IBA

Identifier: GO:0140281
Synonyms: activation of division septum formation involved in mitotic cell cycle; activation of formation of division septum involved in mitotic cell cycle; activation of mitotic division septum assembly; activation of septin assembly and septum biosynthesis involved in mitotic cell cycle; activation of septin assembly and septum formation involved in mitotic cell cycle; positive regulation of division septum formation involved in mitotic cell cycle
Parent terms: is a positive regulation of division septum assembly; is a regulation of mitotic division septum assembly; is a positive regulation of mitotic cytokinetic process
Regulates: positively regulates mitotic division septum assembly
